Birth length less than 3rd percentile
Homo sapiens, DisGeNET, all sources

UMLS: C1855650
Class: Finding

Score 0.1 to 0.3 (21):
- CDC6 (cell division cycle 6)
- DYRK1A (dual specificity tyrosine phosphorylation regulated kinase 1A)
- EIF2S3 (eukaryotic translation initiation factor 2 subunit gamma)
- SMAD4 (SMAD family member 4)
- ORC1 (origin recognition complex subunit 1)
- ORC4 (origin recognition complex subunit 4)
- PIK3R1 (phosphoinositide-3-kinase regulatory subunit 1)
- TBCE (tubulin folding cofactor E)
- CDK13 (cyclin dependent kinase 13)
- TRIP11 (thyroid hormone receptor interactor 11)
- ZMPSTE24 (zinc metallopeptidase STE24)
- AFG3L2 (AFG3 like matrix AAA peptidase subunit 2)
- CLASP1 (cytoplasmic linker associated protein 1)
- ORC6 (origin recognition complex subunit 6)
- COG4 (component of oligomeric golgi complex 4)
- QRICH1 (glutamine rich 1)
- ALG1 (ALG1 chitobiosyldiphosphodolichol beta-mannosyltransferase)
- CDT1 (chromatin licensing and DNA replication factor 1)
- TUBB6 (tubulin beta 6 class V)
- B3GLCT (beta 3-glucosyltransferase)
- RNU4ATAC (RNA, U4atac small nuclear)
